Compounds and their targets, Probes & Drugs
Organism: Homo sapiens

PD169895: BTK (covalent; biochemical pActivity 8.06; cellular pActivity 7.36)
PD169925: BTK (covalent; biochemical pActivity 8.08)
PD235087: BTK (covalent; biochemical pActivity 8.08)
PD235463: BTK (covalent; biochemical pActivity 8.08; cellular pActivity 8.08)
PD225288: BTK (covalent; biochemical pActivity 8.09)
PD224873: BTK (covalent; biochemical pActivity 8.0; cellular pActivity 8.0)
PD137731: BTK (covalent; biochemical pActivity 8.1)
PD169847: BTK (covalent; biochemical pActivity 8.1)
PD135399: BTK (covalent; biochemical pActivity 8.12); KCNH2 (covalent)
PD169902: BTK (covalent; biochemical pActivity 8.12; cellular pActivity 7.3)
PD137729: BTK (covalent; biochemical pActivity 8.14; cellular pActivity 7.39)
PD137751: BTK (covalent; biochemical pActivity 8.16; cellular pActivity 7.36)
PD136932: BTK (covalent; biochemical pActivity 8.18)
PD234703: BTK (covalent; biochemical pActivity 8.19; cellular pActivity 9.22)
PD137971: BTK (covalent; biochemical pActivity 8.1; cellular pActivity 6.75)
PD135409: BTK (covalent; biochemical pActivity 8.21; cellular pActivity 8.03); KCNH2 (covalent)
PD224889: BTK (covalent; biochemical pActivity 8.21; cellular pActivity 8.21)
PD137979: BTK (covalent; biochemical pActivity 8.22; cellular pActivity 7.21)
PD234701: BTK (covalent; biochemical pActivity 8.23)
PD136926: BTK (covalent; biochemical pActivity 8.25)
PD135145: BTK (covalent; biochemical pActivity 8.27; cellular pActivity 8.27); LYN (covalent; biochemical pActivity 5.46; cellular pActivity 5.46)
PD137974: BTK (covalent; biochemical pActivity 8.2; cellular pActivity 6.77)
PD169845: BTK (covalent; biochemical pActivity 8.3); EGFR (cellular pActivity 6.85)
PD225069: BTK (covalent; biochemical pActivity 8.32)
PD225126: BTK (covalent; biochemical pActivity 8.32); EGFR (biochemical pActivity 6.33)
PD137741: BTK (covalent; biochemical pActivity 8.32; cellular pActivity 7.85)
PD169874: BTK (covalent; biochemical pActivity 8.33; cellular pActivity 7.48); EGFR (biochemical pActivity 8.51)
PD234599: BTK (covalent; biochemical pActivity 8.33; cellular pActivity 8.15)
PD169992: BTK (covalent; biochemical pActivity 8.33; cellular pActivity 8.33)
PD235095: BTK (covalent; biochemical pActivity 8.35)
PD169892: BTK (covalent; biochemical pActivity 8.35; cellular pActivity 7.02)
PD235462: BTK (covalent; biochemical pActivity 8.35; cellular pActivity 8.35); TEC (biochemical pActivity 7.62); EGFR (biochemical pActivity 7.19)
PD137695: BTK (covalent; biochemical pActivity 8.36)
PD234699: BTK (covalent; biochemical pActivity 8.36)
PD137976: BTK (covalent; biochemical pActivity 8.37; cellular pActivity 7.82)
PD169857: BTK (covalent; biochemical pActivity 8.38; cellular pActivity 6.57)
PD169881: BTK (covalent; biochemical pActivity 8.38; cellular pActivity 8.38); EGFR (biochemical pActivity 9.18)
PD169879: BTK (covalent; biochemical pActivity 8.38; cellular pActivity 8.38); EGFR (biochemical pActivity 9.34)
PD136924: BTK (covalent; biochemical pActivity 8.39)
PD137987: BTK (covalent; biochemical pActivity 8.39)
